Organism: Danio rerio
Source: ZFIN single-gene phenotypes, by affected structure or process
Aspect: biological process

Genes whose perturbation gives this phenotype (4):
- igf1ra (insulin like growth factor 1a receptor): (disrupted) WT + MO1-igf1ra + MO2-igf1ra ZDB-PUB-060531-4
- igf1rb (insulin like growth factor 1b receptor): (disrupted) WT + MO1-igf1rb + MO2-igf1rb ZDB-PUB-060531-4
- smarca4a (SWI/SNF related BAF chromatin remodeling complex subunit ATPase 4a): (disrupted) WT + MO2-smarca4a ZDB-PUB-030527-14; (disrupted) smarca4a<a8/a8> (AB) ZDB-PUB-030527-14; (disrupted) WT + MO1-smarca4a ZDB-PUB-030527-14
- znf143b (zinc finger protein 143b): (disrupted) AB + MO1-znf143b + MO2-znf143b ZDB-PUB-120125-42

Further genes annotated to more specific terms (96):
- foxi1 (forkhead box i1)
- sbno1 (strawberry notch homolog 1 (Drosophila))
- ncoa3 (nuclear receptor coactivator 3)
- cul4a (cullin 4A)
- rerea (arginine-glutamic acid dipeptide (RE) repeats a)
- hmx3a (H6 family homeobox 3a)
- jag1b (jagged canonical Notch ligand 1b)
- ant
- smo (smoothened, frizzled class receptor)
- psmb1 (proteasome 20S subunit beta 1)
- usp7 (ubiquitin specific peptidase 7 (herpes virus-associated))
- cog4 (component of oligomeric golgi complex 4)
- otogl (otogelin-like)
- cdh2 (cadherin 2, type 1, N-cadherin (neuronal))
- pdzd7a (PDZ domain containing 7a)
- uchl5 (ubiquitin carboxyl-terminal hydrolase L5)
- usp45 (ubiquitin specific peptidase 45)
- pcsk7 (proprotein convertase subtilisin/kexin type 7)
- pi4kb (phosphatidylinositol 4-kinase, catalytic, beta)
- gpa
- sbno2a (strawberry notch homolog 2a)
- eya4 (EYA transcriptional coactivator and phosphatase 4)
- hoxb1b (homeobox B1b)
- nbl1 (NBL1, DAN family BMP antagonist)
- cldn7b (claudin 7b)
- grhl2b (grainyhead like transcription factor 2b)
- pcdh15a (protocadherin-related 15a)
- chd7 (chromodomain helicase DNA binding protein 7)
- mysm1 (Myb-like, SWIRM and MPN domains 1)
- dzip1l (DAZ interacting zinc finger protein 1 like)
- ahi1 (Abelson helper integration site 1)
- mir15a-1 (microRNA 15a-1)
- dlx3b (distal-less homeobox 3b)
- dhx38 (DEAH-box helicase 38)
- gsc (goosecoid)
- cc2d1a (coiled-coil and C2 domain containing 1A)
- eif3f (eukaryotic translation initiation factor 3, subunit F)
- fgf8a (fibroblast growth factor 8a)
- coch (coagulation factor C homolog, cochlin (Limulus polyphemus))
- pno
- otx1 (orthodenticle homeobox 1)
- ildr1b (immunoglobulin like domain containing receptor 1b)
- mafba (MAF bZIP transcription factor Ba)
- ptena (phosphatase and tensin homolog A)
- pks1 (polyketide synthase 1)
- slc12a2 (solute carrier family 12 member 2)
- cep290 (centrosomal protein 290)
- s1pr2 (sphingosine-1-phosphate receptor 2)
- tbx1 (T-box transcription factor 1)
- kif15 (kinesin family member 15)
- tmie (transmembrane inner ear)
- myo7aa (myosin VIIAa)
- lepr (leptin receptor)
- gly
- pink1 (PTEN induced kinase 1)
- adgrg6 (adhesion G protein-coupled receptor G6)
- sparc (secreted protein, acidic, cysteine-rich (osteonectin))
- atp1b2b (ATPase Na+/K+ transporting subunit beta 2b)
- hhip (hedgehog interacting protein)
- myo1d (myosin 1D)
- bbs9 (Bardet-Biedl syndrome 9)
- bbs2 (Bardet-Biedl syndrome 2)
- mko
- ptch1 (patched 1)
- vangl2 (VANGL planar cell polarity protein 2)
- wei
- lepa (leptin a)
- tekt1 (tektin 1)
- ext2 (exostosin glycosyltransferase 2)
- mir194a (microRNA 194a)
- thrb (thyroid hormone receptor beta)
- dcdc2b (doublecortin domain containing 2B)
- pax8 (paired box 8)
- atp6v1b2a (ATPase H+ transporting V1 subunit B2a)
- eftud2 (elongation factor Tu GTP binding domain containing 2)
- lmx1bb (LIM homeobox transcription factor 1, beta b)
- cyp26c1 (cytochrome P450 family 26 subfamily C member 1)
- eya1 (EYA transcriptional coactivator and phosphatase 1)
- crbn (cereblon)
- mir18a (microRNA 18a)
- mib1 (MIB E3 ubiquitin protein ligase 1)
- fsb
- sox10 (SRY-box transcription factor 10)
- med14 (mediator complex subunit 14)
- tectb (tectorin beta)
- stw
- wls (Wnt ligand secretion mediator)
- cdh11 (cadherin 11, type 2, OB-cadherin (osteoblast))
- fgf3 (fibroblast growth factor 3)
- irx1a (iroquois homeobox 1a)
- arf1 (ARF GTPase 1)
- psmc3 (proteasome 26S subunit, ATPase 3)
- lypd6b (LY6/PLAUR domain containing 6B)
- rbm24a (RNA binding motif protein 24a)
- gnptab (N-acetylglucosamine-1-phosphate transferase subunits alpha and beta)
- clic5b (CLIC family member 5b)

Phenotype: ear development
The process whose specific outcome is the progression of the ear over time, from its formation to the mature structure. The ear is the sense organ in vertebrates that is specialized for the detection of sound, and the maintenance of balance. Includes the outer ear and middle ear, which collect and transmit sound waves; and the inner ear, which contains the organs of balance and (except in fish) hearing. Also includes the pinna, the visible part of the outer ear, present in some mammals.
Identifier: GO:0043583
Synonyms: hearing organ development
Parent terms: is a sensory organ development
Child terms with annotated genes: ear morphogenesis (63); inner ear development (96)
